# pyranose oxidase activity

Organism: Aspergillus nidulans FGSC A4
Source: Gene Ontology annotations
Aspect: molecular function
Evidence codes: IEA electronic annotation

Catalysis of the reaction: D-glucose + O2 = 2-dehydro-D-glucose + H2O2.

Genes annotated directly (1):
- p2ox: enables, IEA

Identifier: GO:0050233
Parent terms: is a oxidoreductase activity, acting on the CH-OH group of donors, oxygen as acceptor
